Organism: Homo sapiens
Source: Harmonizome dataset TargetScan Predicted Nonconserved microRNA Targets
Set type: microRNA
Association: target gene-microRNA associations predicted using nonconserved miRNA seed sequences
Measurement: association by computational motif search

Genes (485):
E2F1, SH3GLB1, HDDC2, DDAH2, PCDHB6, OPCML, MS4A4A, ZNF24, TXNDC5, PLIN3, ZNF623, MAGEE1, NSD2, TRIM7, KGD4, ZBED4, MAGI3, GNRHR, NPY1R, ZC3H13, APOBEC3G, PDSS2, SDHAF2, MRPL46, DOCK8-AS1,
GPI, ETV7, CTRB1, MRPL20, EN1, TARBP2, POPDC2, SGPL1, NR4A3, CTCF, GLIS3, STYXL1, KCTD7, DNAJB2, RNF183, CPD, TOP1, ZNF813, INSR, TNR, STMN1, SLC13A5, PLA2G4C, EIF4E1B, HTR1E,
CIBAR2, ZBED2, HOOK3, IGHMBP2, DERL3, FAM168B, TTLL11, DCAF11, OLFML2A, VSIG10L, SUN2, PBXIP1, ASCL2, WDR25, LOC401052, SYNGR2, UFD1, RAD9A, UBA52, GGT5, ZNF501, SYT16, ZNF71, GJA4, HIP1R,
UBL4B, RAB11A, FNDC7, CCDC134, SELENOF, TMEM216, TTC22, SLC39A3, CIITA, MAPT, MAP4, QSOX1, OPRK1, ITK, ARL10, SATB1, PRKRIP1, TMPRSS4, SDCBP2, ERICH4, SOWAHA, MRPL35, IDH2, AP1S3, RHBDF1,
TNIP1, LOXL3, KHK, EFR3B, MAST4, ZBTB37, CNDP2, TMEM35A, NLRP1, GFAP, MN1, TLX2, TENT4B, MAP6D1, UQCR10, PLEKHO2, EIF2AK4, COL12A1, CDCP2, CCDC124, SERPINA6, TRABD2B, TBC1D16, TRPC4AP, DDI1,
NOD1, ABLIM3, OPN1MW, NECTIN2, ANO10, VWA3A, LYN, ZSWIM3, ZNF784, SLA, TRIT1, LIPG, GZF1, LILRA2, LILRA6, ALDH3B2, LEPROT, AOC1, ZNF814, P3H2, H1-10, EPHA10, RPS10-NUDT3, TP53TG3C, TP53TG3B,
KNSTRN, EXTL1, COX10, NCKIPSD, TCL1B, CCDC140, NUDT3, SART1, LRCH2, FN3KRP, HHAT, BTN3A1, AGPS, SNAI3, GJB4, REEP2, GATD1, ZNF324, CCDC69, SVIL, MEGF8, P2RX6, ELL3, CMBL, LDOC1,
CCDC85A, POLE, LHX5, TRMU, SUSD2, TMEM207, CBLN4, MRPL37, C1QTNF1, MLX, ADD1, SEC61A2, DDX18, RNF24, FSTL3, KIAA1328, PRR13, TSTD3P, P2RX7, MUL1, PPM1D, LY6E, CEACAM19, IL2RB, PACSIN2,
RDH16, SPAG11A, SPAG11B, ADIG, PACS2, GM2A, PRRC2B, PUS10, LRRC1, HDAC1, WNK1, FOXP4, UCN2, IBA57, TM2D1, MAP10, QRFPR, EMB, KRTAP17-1, FHIP1A, CD96, UPRT, MOB3A, ITSN1, HYOU1,
CAPZB, GPR55, MYADML2, SLC26A1, ZNF678, VPS9D1, KCNJ16, UCK1, ATF7, MRPL4, OBSCN, FAM3A, MFNG, ADGRF2P, UBE2J2, KCNMA1, TPX2, ILDR2, CAMKK1, PNP, STRA6, MAML3, CST9, FUT6, KLB,
ITPR3, FHAD1, POU2AF1, SPOCK1, ADARB2, MARVELD1, PLEKHA6, ZNF396, CCM2, KIF3C, GOPC, ENTPD1, PCDHB3, CARINH, ZNF213, TOLLIP, CLDN23, PRMT3, CEND1, GUCY1A1, LRCH1, TC2N, C1QTNF8, LRPPRC, SLC12A3,
POMT1, NDUFB5, SPRY4, SOX10, ZSCAN25, GRIN3A, ZC4H2, TSSK1B, FUT5, RTP1, IL13, STIM1, ANKRD11, TENM4, TYMSOS, ADAMTS17, IRGQ, RADIL, SHISA8, ATP6V1F, SBNO1, TTC7A, CDC50A, ZNF599, POLDIP3,
CORO2B, PIP4K2B, ISX, DNAJB6, LINC02898, CELF5, MNT, ALKBH5, ESRP2, GDI2, ZCCHC2, PPP6C, NOX4, C21orf58, LAPTM4B, GSTT1, ZNF705D, CLEC1A, ATP8B3, SRRM1, SIRT6, NSUN5, S100A16, CSNK1E, TBC1D24,
AGGF1, ZNF282, KRT9, ZNF705A, USP44, MRPL22, WDR91, CYTH3, MFN2, FRMPD4, ZNF175, TOMM40L, PTPA, CISH, SEPTIN6, STXBP4, HLA-C, SP140, KBTBD11, VMA22, ITPKC, EVC, POLR3A, RBM19, C17orf100,
DRC4, CBX2, SLC8A2, TSKU, SP140L, FTO, SAXO2, ADGRA1, PPP1R13B, TMCC2, FOXL2NB, B4GALNT1, FRZB, GNAL, ARHGAP18, ADIPOQ, SYNC, APOA5, TACC1, RAPH1, PHETA2, GNPDA1, ANKS6, SETX, SYPL2,
CLEC3B, TPD52L3, HILPDA, ALPK1, FLVCR2, MYLIP, TBC1D10A, SLC9A8, HMOX2, HLA-B, APOF, LINC02915, SRCIN1, ZNF585A, POLR3D, MED20, PHKG2, SH3BGRL2, BRAF, LUZP1, WIZ, TKTL1, RELB, WDR5, TIAM1,
SLC25A42, NXPH3, SNAP29, TRIM41, IVL, SULT1E1, SLC25A36, HMGCR, SPSB1, ISCA2, USP13, FAM153A, WNT10B, ZNF70, NMNAT1, LXN, IGF2BP3, FHL3, RGSL1, EFS, ZNF365, HIBADH, ESYT1, OSBPL5, CAMKK2,
GAS2L1, CYP4F11, ADORA2A, MACROH2A2, PSKH1, STKLD1, CRELD1, LY86, PARD3B, NSG2, ZIC5, USP31, COLEC10, KCTD12, UBXN10, ADCK2, TNFRSF10D, IKBKE, DNAJC5B, TNRC6C, TEDDM1, MYO1F, IFNLR1, DCTN5, TMPRSS11BNL,
TADA3, AFDN, CERS1, ZNF529, SECTM1, SIX1, TMEM106A, PATJ, SPRR1A, PKN3, CD300C, NAALAD2, TNFSF8, PNPLA1, LARS2, LIPH, TTPAL, CCDC120, RBM47, EEF1AKMT3, LSS, RAB5B, CCM2L, DISC1, CDC42BPA,
UBE2Q1, TSPAN1, JPH3, RTF1, PRRT3, OSBPL2, SYT14, MANBAL, TOR1AIP2, NCMAP

Gene list: hsa-miR-2467-5p
Link: http://www.targetscan.org/cgi-bin/targetscan/vert_70/targetscan.cgi?mirg=hsa-miR-2467-5p
